nuclear factor of activated T-cells signaling pathway
Homo sapiens, Rat Genome Database Pathway Ontology annotations

Members of the NFAT family of transcription factors, once de-phosphorylated by calcineurin, translocate from the cytoplasm to the nucleus where they induce the transcription of genes involved in the immune response and cell-cell interactions. NFAT signaling is believed to play important roles in the development and function of the cardiovascular system.

Identifier: PW:0000317
Parent terms: is a transcription factor mediated signaling pathway; is a transcription pathway via transcription factor mediated signaling
Evidence codes: TAS traceable author statement

Genes annotated directly (3):
- NFATC3 (nuclear factor of activated T cells 3): TAS PMID:15336966
- NFATC4 (nuclear factor of activated T cells 4): TAS PMID:15336966
- NFATC2 (nuclear factor of activated T cells 2): TAS PMID:15336966
